Organism: Sus scrofa
Source: Gene Ontology annotations
Aspect: molecular function
Evidence codes: IEA electronic annotation

Genes annotated directly (1):
- CDADC1: enables, IEA

GO term: dCTP deaminase activity
Catalysis of the reaction: dCTP + H2O + H+ = dUTP + NH4+.
Identifier: GO:0008829
Parent terms: is a hydrolase activity, acting on carbon-nitrogen (but not peptide) bonds, in cyclic amidines; is a deaminase activity
